Regulator (lncRNA or gene): LINC01355 (long independently transcribed non-coding RNA 1355)
Species: Homo sapiens
Database: LncTarD

Negatively regulated targets (1):
- CCND1 (cyclin D1): Breast cancer, transcriptional regulation, cell proliferation(+);colony formation(+);tumorigenesis(+);tumor growth(+); PMID 31243265
